Idiopathic adolescent scoliosis
Homo sapiens, Enrichr library Rare Diseases AutoRIF ARCHS4 Predictions

Set type: genes associated with a disease
Resource: https://amp.pharm.mssm.edu/geneshot/

Genes (200):
DRAM1, ENG, SH3PXD2A, C4A, STEAP3, CAPN2, COL6A2, MMP14, TRIP10, GNS, PROC, CALU, KIRREL1, F2, KANK2, TIMP2, LAMP1, ITGB5, NID1, CFH, ITGB1, NFE2L1, SLC39A7, CTNNA1, SQSTM1,
ALDH4A1, CD81, SNX9, FRMD6, MXRA8, GNA11, EHD2, LRP1, SLC2A2, LAMB2, FKBP9, LOXL2, AOX1, PLOD1, FNDC3B, ACO1, TMEM63B, LGALS3BP, OSMR, DPP4, LTBP2, NIBAN2, C2, NECTIN2, SLC39A13,
SDF4, MMP2, FKBP10, CLIC4, SLC39A14, TBC1D2B, EXT1, DDR2, SHC1, VEGFC, ACP2, EMILIN1, ARHGEF10L, CFI, SHB, PXDC1, MGAT4B, MVP, FSTL1, COL6A3, PDCD1LG2, CLPTM1, P4HB, INF2, ADAM9,
ACTN1, FGL1, HEG1, RAB11FIP5, CDC42BPB, CD151, FN1, MYOF, RAB5C, ALB, EPHX1, SPSB1, NT5E, CHPF, MAPKAPK2, SEC16B, NBL1, CENPB, MGAT1, TPM4, TSPAN4, LGALS1, GAS6, SLC16A3, ABCD1,
RCN3, EPAS1, NAGLU, KIF1C, RRBP1, TRAM2, ITIH3, ARHGEF11, PLXNB2, PVR, CFB, ANXA5, AMBP, ZC3H7B, ANPEP, KDELR2, NOMO1, ZDHHC5, TMEM127, TTYH3, GPC1, SEC61A1, GALNT2, HDLBP, PARVA,
CDC42EP1, LRP10, C1S, CRIM1, SNX33, GNG12, FAM20C, COL16A1, IL13RA1, EXT2, LASP1, FAM114A1, CKAP4, RHOC, IGFBP4, CD248, H6PD, TMEM214, PCK2, CYB5R3, SLC12A4, GRINA, A2M, EFEMP2, C1R,
SYDE1, NR1H4, ICAM1, SELENOP, NDST1, CAVIN1, LAMB1, RRAS, CHMP4B, PLOD3, UBE2Z, ACTN4, KIFC3, PPARD, COL5A1, GAA, BMP1, TNIP1, OSGIN1, SORBS3, TMBIM1, CHPF2, ECE1, LMNA, SPHK1,
NUCB1, TNS3, COL6A1, SURF4, AKT1S1, OAF, PLEKHM2, OPTN, MYO1C, CAPNS1, VASN, LAMC1, ATRN, COL12A1, APOH, NOMO2, SLC4A2, EVC, SRC, ANO6, IER3, MRC2, LMO7, WDR1, CPB2
